# Drachtman Weinblatt Sitarz Syndrome

Organism: Homo sapiens
Source: Enrichr library GeDiPNet 2023
Set type: genes associated with a disease
Resource: http://gedipnet.bicnirrh.res.in/

Genes (37):
L2HGDH, GALC, NFKBIL1, CEP290, SLC7A9, TRPS1, CIITA, COL1A1, SCN9A, COL1A2, TP63, SLC3A1, HOXA1, PAX6, PROC, PRKCSH, ACTG1, HBB, GJB2, SLC22A4, HTR2A, CD244, CRBN, IL10, GABRA2,
PGAP3, HOXB1, ADH1B, PAX3, ABCA12, PTPN22, ACTB, SPRED1, FGD1, PADI4, PDGFRA, ADH1C
